endodermal cell fate determination
Mus musculus, Gene Ontology annotations

The cell fate determination process in which a cell becomes capable of differentiating autonomously into an endoderm cell regardless of its environment; upon determination, the cell fate cannot be reversed.

Identifier: GO:0007493
Synonyms: endoderm cell fate determination
Parent terms: is a cell fate determination; part of endodermal cell fate commitment
Aspect: biological process
Evidence codes: IDA direct assay

Genes annotated directly (2):
- Gata6 (GATA binding protein 6): acts upstream of or within, IDA PMID:20308546
- Sox17 (SRY (sex determining region Y)-box 17): acts upstream of or within, IDA PMID:20308546
